Organism: Caenorhabditis elegans
Source: WormBase phenotype annotations

Genes whose perturbation gives this phenotype (25):
- bed-3 (Zinc finger BED domain-containing protein 3): (allele) WBPaper00035599; (RNAi) WBPaper00035599
- C37A2.t1 (tRNA-Cys): (allele) WBPaper00035599
- cdf-1 (Cation diffusion facilitator family protein 1;Zinc transporter 1): (allele) WBPaper00005255
- cog-1 (Homeobox domain-containing protein): (allele) WBPaper00005610
- cwn-1 (Protein Wnt-1): (allele) WBPaper00039829
- cye-1 (G1/S-specific cyclin-E): (allele) WBPaper00004382; (allele) WBPaper00035599
- egl-20 (Protein Wnt): (allele) WBPaper00039829
- epc-1 (Enhancer of polycomb-like protein): (RNAi) WBPaper00013412
- gldi-8 (C2H2-type domain-containing protein): (RNAi) WBPaper00013412
- hmg-1.2 (High mobility group protein 1.2): (allele) WBPaper00003453; (RNAi) WBPaper00003453
- lin-1 (ETS domain-containing protein): (allele) WBPaper00005255
- lin-18 (Inactive tyrosine-protein kinase RYK): (allele) WB:WBVar00143343
- lin-25 (Protein lin-25): (allele) WB:WBVar00144008
- lin-31 (Protein lin-31): (allele) WB:WBVar00089401
- lin-39 (Homeobox protein lin-39): (allele) WBPaper00039829; (allele) WB:WBVar00089691
- mab-5 (Homeobox protein mab-5): (allele) WBPaper00004710
- mek-2 (Dual specificity mitogen-activated protein kinase kinase mek-2): (allele) WB:WBVar00241111
- osm-11 (Notch ligand osm-11): (allele) WBPaper00032102
- pry-1 (Axin-like protein pry-1): (allele) WBPaper00036467
- R03C1.6 (ncRNA): (allele) WBPaper00005610
- ref-1 (Regulator of fusion ref-1): (allele) WBPaper00004710
- set-2 (Histone-lysine N-methyltransferase set-2): (RNAi) WBPaper00050929
- sptf-3 (Specificity protein transcription factor 3): (allele) WBPaper00040151
- sup-17 (Disintegrin and metalloproteinase domain-containing protein 10 homolog): (allele) WB:WBVar00089416
- Y111B2A.34 (ncRNA): (RNAi) WBPaper00013412

Further genes annotated to more specific terms (11):
- egl-15 (Myoblast growth factor receptor egl-15;receptor protein-tyrosine kinase)
- sos-1 (Son of sevenless homolog)
- let-60 (Ras protein let-60)
- mig-2 (Ras-related C3 botulinum toxin substrate 1;Signal recognition particle protein)
- pop-1 (Protein pop-1)
- F22E12.3 (ShKT domain-containing protein)
- lin-44
- chw-1 (CHp/Wrch Rho-like protein homolog)
- sem-5 (Sex muscle abnormal protein 5)
- lin-17 (Frizzled-4)
- mpk-1 (Mitogen-activated protein kinase mpk-1)

Phenotype: vulval cell lineage variant
The descendants of a vulval precursor cell exhibit altered developmental programs compared to their counterparts in control animals. In C. elegans, the VPCs are P3.p-P8.p.
Identifier: WBPhenotype:0000239
Parent terms: is a P lineages variant
Child terms with annotated genes: posterior reversed vulval lineage (13)
